Disease: retinitis pigmentosa
Species: Homo sapiens
Database: Alliance of Genome Resources disease annotations
Description: A retinal degeneration characterized by the gradual deterioration of the photoreceptors or the retinal pigment epithelium of the retina leading to progressive sight loss.
Identifier: DOID:10584
Synonyms: pericentral pigmentary retinopathy; pigmentary retinopathies; pigmentary retinopathy; RP; tapetoretinal degeneration; tapetoretinal degenerations
Parent terms: is a retinal degeneration; is a fundus dystrophy; is a Hereditary Eye Diseases
Child terms with annotated genes: Usher syndrome (16); Alstrom syndrome (1); retinitis pigmentosa 102 (1); retinitis pigmentosa 103 (1); retinitis pigmentosa 104 (1); retinitis pigmentosa 105 (1); retinitis pigmentosa 106 (1); retinitis pigmentosa 107 (1); retinitis pigmentosa 108 (1); isolated microphthalmia 5 (1); retinitis pigmentosa 76 (1); retinitis pigmentosa 96 (1); retinitis pigmentosa 93 (1); retinitis pigmentosa 91 (2); retinitis pigmentosa 92 (1); retinitis pigmentosa 79 (1); retinitis pigmentosa 98 (1); retinitis pigmentosa 97 (1); retinitis pigmentosa 80 (1); retinitis pigmentosa 95 (1); retinitis pigmentosa 78 (1); retinitis pigmentosa 99 (1); retinopathy-sensory neuropathy syndrome (1); Senior-Loken syndrome 4 (1); retinitis pigmentosa 100 (1); retinitis pigmentosa 101 (1); early-childhood-onset neurodegeneration with retinitis pigmentosa, sensorineural hearing loss, and demyelinating peripheral neuropathy (1); multiple congenital anomalies-hypotonia-seizures syndrome 3 (1); PHARC syndrome (1); retinitis pigmentosa 81 (1); cone-rod dystrophy 14 (1); retinitis pigmentosa 77 (1); retinal cone dystrophy 4 (1); short stature, hearing loss, retinitis pigmentosa, and distinctive facies (1); short-rib thoracic dysplasia 9 with or without polydactyly (1); Leber congenital amaurosis 14 (1); Leber congenital amaurosis 3 (1); retinitis pigmentosa 59 (1); retinitis pigmentosa 20 (1); retinitis pigmentosa 19 (1); retinitis pigmentosa 32 (1); retinitis pigmentosa 18 (1); retinitis pigmentosa 35 (1); retinitis pigmentosa 12 (2); retinitis pigmentosa 67 (1); retinitis pigmentosa 39 (1); retinitis pigmentosa 75 (1); retinitis pigmentosa 58 (1); retinitis pigmentosa 71 (1); retinitis pigmentosa 54 (1); retinitis pigmentosa 28 (1); retinitis pigmentosa 33 (1); retinitis pigmentosa 38 (1); retinitis pigmentosa 26 (1); retinitis pigmentosa 47 (1); retinitis pigmentosa 55 (1); retinitis pigmentosa 56 (1); retinitis pigmentosa 4 (2); retinitis pigmentosa 61 (1); retinitis pigmentosa 68 (1)
Evidence codes: IAGP association of genotype and phenotype; IDA direct assay; IEA electronic annotation; IEP expression pattern; IMP mutant phenotype

Associated genes (74):
- PRPF31 (pre-mRNA processing factor 31): implicated via orthology, IEA based on PRP31 (Sce), Prp31 (Dme), prpf31 (Dre)
- PRPS1 (phosphoribosyl pyrophosphate synthetase 1): implicated, IAGP PMID:25491489
- AGTPBP1 (ATP/GTP binding carboxypeptidase 1): implicated via orthology, IEA based on Agtpbp1 (Mmu)
- MT1X (metallothionein 1X): marker via orthology, IEA based on Mt2 (Rno)
- FDXR (ferredoxin reductase): implicated via orthology, IEA based on ARH1 (Sce)
- CCDC66 (coiled-coil domain containing 66): implicated via orthology, IEA based on Ccdc66 (Mmu)
- EPG5 (ectopic P-granules 5 autophagy tethering factor): implicated via orthology, IEA based on Epg5 (Mmu)
- AIFM1 (apoptosis inducing factor mitochondria associated 1): marker via orthology, IEA based on Aifm1 (Rno)
- PDE6G (phosphodiesterase 6G): implicated via orthology, IEA based on Pde6g (Mmu)
- BCAN (brevican): marker, IEP PMID:29150673
- CNGA1 (cyclic nucleotide gated channel subunit alpha 1): implicated, IAGP PMID:7479749
- LRAT (lecithin retinol acyltransferase): implicated, IAGP PMID:11381255
- MT1H (metallothionein 1H): marker via orthology, IEA based on Mt2 (Rno)
- AIPL1 (AIP like 1 HSP90 co-chaperone): implicated, IMP PMID:19710705
- MT1A (metallothionein 1A): marker via orthology, IEA based on Mt2 (Rno)
- CA4 (carbonic anhydrase 4): implicated, IAGP PMID:15090652
- RPGRIP1 (RPGR interacting protein 1): implicated, IAGP PMID:12920076 | implicated via orthology, IEA based on rpgrip1 (Dre)
- DACT2 (dishevelled binding antagonist of beta catenin 2): implicated via orthology, IEA based on dact2 (Dre)
- USH2A (usherin): implicated via orthology, IEA based on ush2a (Dre) | implicated, IAGP PMID:20309401; IAGP PMID:10775529; IAGP PMID:20507924
- PTEN (phosphatase and tensin homolog): marker via orthology, IEA based on Pten (Rno)
- RP2 (RP2 activator of ARL3 GTPase): implicated, IAGP PMID:10937588
- ABCA4 (ATP binding cassette subfamily A member 4): implicated, IAGP PMID:9466990
- FGFR2 (fibroblast growth factor receptor 2): implicated via orthology, IEA based on Fgfr2 (Rno)
- EYS (EGF-like photoreceptor maintenance factor): implicated via orthology, IEA based on eys (Dre)
- RLBP1 (retinaldehyde binding protein 1): implicated via orthology, IEA based on rlbp1a (Dre) | implicated, IAGP PMID:11176989
- PDE6B (phosphodiesterase 6B): implicated via orthology, IEA based on Pde6b (Mmu), Pde6b (Rno)
- IMPDH1 (inosine monophosphate dehydrogenase 1): implicated, IAGP PMID:11875049; IAGP PMID:11875050; IMP PMID:18385099
- SNRNP200 (small nuclear ribonucleoprotein U5 subunit 200): implicated, IAGP PMID:19710410; IAGP PMID:19878916 | implicated via orthology, IEA based on BRR2 (Sce)
- MT1F (metallothionein 1F): marker via orthology, IEA based on Mt2 (Rno)
- ADGRV1 (adhesion G protein-coupled receptor V1): implicated via orthology, IEA based on adgrv1 (Dre)
- IFT27 (intraflagellar transport 27): implicated via orthology, IEA based on ift27 (Dre)
- CFAP418 (cilia and flagella associated protein 418): implicated via orthology, IEA based on Cfap418 (Mmu)
- CERKL (CERK like autophagy regulator): implicated via orthology, IEA based on cerkl (Dre) | implicated, IAGP PMID:14681825
- CRB1 (crumbs cell polarity complex component 1): implicated, IAGP PMID:10508521; IAGP PMID:20956273 | implicated via orthology, IEA based on crb (Dme)
- HK1 (hexokinase 1): implicated, IAGP PMID:25190649
- SOD1 (superoxide dismutase 1): implicated, IMP PMID:19293779
- VEGFA (vascular endothelial growth factor A): marker, IEP PMID:18326689
- NGF (nerve growth factor): marker via orthology, IEA based on Ngf (Rno)
- RPE65 (retinoid isomerohydrolase RPE65): implicated, IAGP PMID:21654732
- SERPINF1 (serpin family F member 1): implicated, IMP PMID:18837062
- FSCN2 (fascin actin-bundling protein 2, retinal): implicated, IAGP PMID:11527955
- MFRP (membrane frizzled-related protein): implicated, IAGP PMID:22605927
- CRB2 (crumbs cell polarity complex component 2): implicated via orthology, IEA based on Crb2 (Mmu), crb (Dme)
- CWC27 (CWC27 spliceosome associated cyclophilin): implicated, IAGP | implicated via orthology, IEA based on Cwc27 (Mmu)
- PRPF8 (pre-mRNA processing factor 8): implicated via orthology, IEA based on prp-8 (Cel) | implicated, IAGP PMID:11468273
- PRPH2 (peripherin 2): implicated, IAGP PMID:7993211; IAGP PMID:8912967; IAGP PMID:1684223; 5 more
- NRL (neural retina leucine zipper): implicated, IAGP PMID:11879142
- WDR19 (WD repeat domain 19): implicated, IAGP PMID:23683095
- KL (klotho): marker via orthology, IEA based on Kl (Rno)
- RHO (rhodopsin): implicated via orthology, IEA based on rho (Dre) | implicated, IMP PMID:21268285; IAGP PMID:19960070; IAGP PMID:23288993; 5 more
- CNTF (ciliary neurotrophic factor): marker via orthology, IEA based on Cntf (Rno)
- OFD1 (OFD1 centriole and centriolar satellite protein): implicated, IAGP PMID:22619378
- PRPF3 (pre-mRNA processing factor 3): implicated, IAGP PMID:11773002
- EDN1 (endothelin 1): marker, IEP PMID:20005906
- RPGR (retinitis pigmentosa GTPase regulator): implicated, IAGP PMID:11968081; IAGP PMID:10937588; IAGP PMID:16055928
- CEP250 (centrosomal protein 250): implicated via orthology, IEA based on Cep250 (Mmu)
- MT1L (metallothionein 1L (pseudogene)): marker via orthology, IEA based on Mt2 (Rno)
- MT1B (metallothionein 1B): marker via orthology, IEA based on Mt2 (Rno)
- DHX38 (DEAH-box helicase 38): implicated via orthology, IEA based on PRP16 (Sce)
- PRPF4 (pre-mRNA splicing tri-snRNP complex factor PRPF4): implicated via orthology, IEA based on prpf4 (Dre)
- OPN4 (opsin 4): implicated via orthology, IEA based on ninaE (Dme)
- SLC6A6 (solute carrier family 6 member 6): implicated via orthology, IEA based on Slc6a6 (Mmu)
- CNGB1 (cyclic nucleotide gated channel subunit beta 1): implicated via orthology, IEA based on Cngb1 (Mmu) | implicated, IAGP PMID:11379879
- HGF (hepatocyte growth factor): marker, IEP PMID:20053975
- CLRN1 (clarin 1): implicated via orthology, IEA based on Clrn1 (Rno)
- MT2A (metallothionein 2A): marker via orthology, IEA based on Mt2 (Rno)
- GUCY2D (guanylate cyclase 2D, retinal): implicated, IAGP PMID:11565546
- CAT (catalase): implicated, IDA PMID:19293779
- PDE6A (phosphodiesterase 6A): implicated via orthology, IEA based on Pde6a (Mmu), pde6a (Dre)
- MT1E (metallothionein 1E): marker via orthology, IEA based on Mt2 (Rno)
- POC5 (POC5 centriolar protein): implicated via orthology, IEA based on poc5 (Dre)
- TULP1 (TUB like protein 1): implicated, IAGP PMID:9462750
- RGR (retinal G protein coupled receptor): implicated, IAGP PMID:10581022
- GRIN2B (glutamate ionotropic receptor NMDA type subunit 2B): marker via orthology, IEA based on Grin2b (Rno)

Associated genes: implicated, IAGP (5):
- FSD1L (fibronectin type III and SPRY domain containing 1 like)
- MFSD8 (major facilitator superfamily domain containing 8)
- TMEM67 (transmembrane protein 67)
- MED12 (mediator complex subunit 12)
- TRNT1 (tRNA nucleotidyl transferase 1)

Further genes annotated to more specific terms (95):
- ABHD12 (abhydrolase domain containing 12, lysophospholipase)
- AGBL5 (AGBL carboxypeptidase 5)
- AHR (aryl hydrocarbon receptor)
- ALMS1 (ALMS1 centrosome and basal body associated protein)
- ARHGEF18 (Rho/Rac guanine nucleotide exchange factor 18)
- ARL2BP (ARF like GTPase 2 binding protein)
- ARL3 (ARF like GTPase 3)
- ARL6 (ARF like GTPase 6)
- ARSG (arylsulfatase G)
- BBS2 (Bardet-Biedl syndrome 2)
- BEST1 (bestrophin 1)
- CACNA2D4 (calcium voltage-gated channel auxiliary subunit alpha2delta 4)
- CC2D2A (coiled-coil and C2 domain containing 2A)
- CDH23 (cadherin related 23)
- CFAP20 (cilia and flagella associated protein 20)
- CIB2 (calcium and integrin binding family member 2)
- CLCC1 (chloride channel CLIC like 1)
- CLN3 (CLN3 lysosomal/endosomal transmembrane protein, battenin)
- CNNM4 (cyclin and CBS domain divalent metal cation transport mediator 4)
- CRX (cone-rod homeobox)
- DHDDS (dehydrodolichyl diphosphate synthase subunit)
- ESPN (espin)
- EXOSC2 (exosome component 2)
- FAM161A (FAM161 centrosomal protein A)
- FLVCR1 (FLVCR choline and heme transporter 1)
- GUCA1A (guanylate cyclase activator 1A)
- GUCA1B (guanylate cyclase activator 1B)
- HARS1 (histidyl-tRNA synthetase 1)
- HARS2 (histidyl-tRNA synthetase 2, mitochondrial)
- HGSNAT (heparan-alpha-glucosaminide N-acetyltransferase)
- HKDC1 (hexokinase domain containing 1)
- IDH3A (isocitrate dehydrogenase (NAD(+)) 3 catalytic subunit alpha)
- IDH3B (isocitrate dehydrogenase (NAD(+)) 3 non-catalytic subunit beta)
- IDH3G (isocitrate dehydrogenase (NAD(+)) 3 non-catalytic subunit gamma)
- IFT140 (intraflagellar transport 140)
- IFT172 (intraflagellar transport 172)
- IFT43 (intraflagellar transport 43)
- IMPG1 (interphotoreceptor matrix proteoglycan 1)
- IMPG2 (interphotoreceptor matrix proteoglycan 2)
- IQCB1 (IQ motif containing B1)
- KIAA1549 (KIAA1549)
- KIF3B (kinesin family member 3B)
- KIZ (kizuna centrosomal protein)
- KLC4 (kinesin light chain 4)
- KLHL7 (kelch like family member 7)
- MAK (male germ cell associated kinase)
- MERTK (MER proto-oncogene, tyrosine kinase)
- MT-ATP6 (mitochondrially encoded ATP synthase 6)
- MYO7A (myosin VIIA)
- NEK2 (NIMA related kinase 2)
- NPHP4 (nephrocystin 4)
- NR2E3 (nuclear receptor subfamily 2 group E member 3)
- PCARE (photoreceptor cilium actin regulator)
- PCDH15 (protocadherin related 15)
- PCYT1A (phosphate cytidylyltransferase 1A, choline)
- PDZD7 (PDZ domain containing 7)
- PIGT (phosphatidylinositol glycan anchor biosynthesis class T)
- PNPLA6 (patatin like domain 6, lysophospholipase)
- PNPLA7 (patatin like domain 7, lysophospholipase)
- POC1B (POC1 centriolar protein B)
- POMGNT1 (protein O-linked mannose N-acetylglucosaminyltransferase 1 (beta 1,2-))
- PRCD (photoreceptor disc component)
- PROM1 (prominin 1)
- PRPF6 (pre-mRNA processing factor 6)
- RAX2 (retina and anterior neural fold homeobox 2)
- RBP3 (retinol binding protein 3)
- REEP6 (receptor accessory protein 6)
- RNU4-2 (RNA, U4 small nuclear 2)
- RNU6-1 (RNA, U6 small nuclear 1)
- RNU6-2 (RNA, U6 small nuclear 2)
- RNU6-8 (RNA, U6 small nuclear 8)
- RNU6-9 (RNA, U6 small nuclear 9)
- ROM1 (retinal outer segment membrane protein 1)
- RP1 (RP1 axonemal microtubule associated)
- RP1L1 (RP1 like 1)
- RP9 (RP9 pre-mRNA splicing factor)
- RPGRIP1L (RPGRIP1 like)
- SAG (S-antigen visual arrestin)
- SAXO6 (stabilizer of axonemal microtubules 6)
- SEMA4A (semaphorin 4A)
- SLC4A7 (solute carrier family 4 member 7)
- SLC7A14 (solute carrier family 7 member 14)
- SPATA7 (spermatogenesis associated 7)
- TBC1D32 (TBC1 domain family member 32)
- TFAM (transcription factor A, mitochondrial)
- TMEM216 (transmembrane protein 216)
- TOPORS (TOP1 binding arginine/serine rich protein, E3 ubiquitin ligase)
- TTC8 (tetratricopeptide repeat domain 8)
- TTLL5 (tubulin tyrosine ligase like 5)
- USH1C (USH1 protein network component harmonin)
- USH1G (USH1 protein network component sans)
- VWA8 (von Willebrand factor A domain containing 8)
- WHRN (whirlin)
- ZNF408 (zinc finger protein 408)
- ZNF513 (zinc finger protein 513)
